GO term: receptor ligand activity
Species: Caenorhabditis elegans
Database: Gene Ontology annotations
Description: The activity of a gene product that interacts with a receptor to effect a change in the activity of the receptor. Ligands may be produced by the same cell that expresses the receptor. Ligands may also be expressed at the plasma membrane of an adjacent cell (e.g. Notch ligands) or be secreted and diffuse extracellularly from their point of origin to the receiving cell (e.g. interleukins).
Identifier: GO:0048018
Synonyms: signaling receptor ligand activity
Parent terms: is a signaling receptor activator activity
Child terms with annotated genes: cytokine activity (18); hormone activity (30); growth factor activity (9); chemorepellent activity (3); neuropeptide activity (6)
Aspect: molecular function
Evidence codes: IBA biological aspect of ancestor; IC inferred by curator; IDA direct assay; ISS sequence or structural similarity

Genes annotated directly (6):
- cwn-1 (Protein Wnt-1): enables, ISS PMID:8510930
- cwn-2 (Protein Wnt-2): enables, ISS PMID:8510930
- F35B12.10 (CTCK domain-containing protein): enables, IBA
- flp-6 (QQDSEVEREMM): enables, IC PMID:34477553
- lin-3 (EGF-like domain-containing protein;Protein lin-3): enables, IDA (has input let-23) PMID:26060020; IDA (has input let-23) PMID:29358026
- lin-44 (Abnormal cell lineage protein 44): enables, ISS PMID:7553861

Further genes annotated to more specific terms (53):
- C44B12.6 (AAI domain-containing protein;Clip domain-containing protein;uncharacterized protein)
- daf-28 (uncharacterized protein)
- daf-7 (Dauer larva development regulatory growth factor daf-7)
- dbl-1 (Protein dbl-1)
- egl-20 (Protein Wnt)
- F25D1.3 (Interleukin-17)
- famp-1 (ILEI/PANDER domain-containing protein;Transposase)
- flp-12 (FMRF-Like Peptide)
- ilc-17.1 (Interleukin cytokine-related protein 17.1)
- ins-13 (INSulin related)
- ins-15 (INSulin related)
- ins-19 (INSulin related)
- ins-2 (putative insulin-like peptide beta-type 2)
- ins-20 (INSulin related)
- ins-23 (putative insulin-like peptide alpha-type 3)
- ins-24 (INSulin related)
- ins-25 (INSulin related)
- ins-26 (INSulin related)
- ins-27 (INSulin related)
- ins-28 (INSulin related)
- ins-29 (INSulin related)
- ins-3 (putative insulin-like peptide beta-type 3)
- ins-30 (INSulin related)
- ins-31 (INSulin related)
- ins-32 (INSulin related)
- ins-33 (INSulin related)
- ins-37 (INSulin related)
- ins-39 (INSulin related)
- ins-4 (putative insulin-like peptide beta-type 1)
- ins-5 (Putative insulin-like peptide beta-type 6)
- ins-6 (putative insulin-like peptide beta-type 5)
- ins-7 (Insulin-like peptide 7;putative insulin-like peptide beta-type 4)
- ins-8 (INSulin related)
- ins-9 (INSulin related)
- let-756 (Protein let-756)
- mab-20 (Semaphorin-2A)
- manf-1 (Mesencephalic astrocyte-derived neurotrophic factor homolog)
- mif-1 (L-dopachrome isomerase)
- mif-2 (MIF-like protein mif-2)
- mif-3 (MIF-like protein mif-3)
- mif-4 (Macrophage migration inhibitory factor)
- mom-2 (Protein mom-2)
- nlp-14 (Neuropeptide-Like Protein)
- nlp-15 (Neuropeptide-Like Protein)
- ntc-1 (Nematocin)
- pvf-1 (Platelet-derived growth factor (PDGF) family profile domain-containing protein)
- smp-1 (Sema domain-containing protein;Semaphorin-1A)
- smp-2 (Sema domain-containing protein)
- tig-2 (TGF-beta family profile domain-containing protein)
- tig-3 (TGF-beta family profile domain-containing protein)
- unc-129 (BMP-like protein unc-129)
- W01A8.8 (DUF19 domain-containing protein)
- ZC168.2 (uncharacterized protein)
